L-glutamate dehydrogenase (NADP+) activity
Homo sapiens, Gene Ontology annotations

Catalysis of the reaction: L-glutamate + NADP+ + H2O = 2-oxoglutarate + NH4+ + NADPH + H+.

Identifier: GO:0004354
Parent terms: is a L-glutamate dehydrogenase [NAD(P)+] activity
Aspect: molecular function
Evidence codes: EXP inferred from experiment; IEA electronic annotation

Genes annotated directly (2):
- GLUD1 (glutamate dehydrogenase 1): enables, EXP PMID:11032875; IEA
- GLUD2 (glutamate dehydrogenase 2): enables, IEA
